regulation of glycogen catabolic process
Danio rerio, Gene Ontology annotations

Any process that modulates the frequency, rate or extent of the chemical reactions and pathways resulting in the breakdown of glycogen.

Identifier: GO:0005981
Synonyms: regulation of glycogen breakdown; regulation of glycogen catabolism; regulation of glycogen degradation; regulation of glycogenolysis
Parent terms: is a regulation of carbohydrate catabolic process; is a regulation of glycogen metabolic process
Regulates: regulates glycogen catabolic process
Aspect: biological process
Evidence codes: IEA electronic annotation

Genes annotated directly (1):
- ppp1r3b (protein phosphatase 1, regulatory subunit 3B): involved in, IEA
